Organism: Homo sapiens
Source: Harmonizome dataset HuGE Navigator Gene-Phenotype Associations
Set type: phenotype
Association: gene-phenotype associations by automated GWAS curation
Measurement: genetic association by text-mining

Genes (8):
MSH6, PPARG, HLA-DRA, MSH2, BRCA2, APOE, MLH1, BRCA1

Gene set: Anticipation, Genetic
